# PMC5889507-NIHMS948947-supplement-Table S7.xlsx-Hoja1-Table S7 RAP1 Genomic Binding Peaks In Genes Within The PPAR Signaling Pathway Related To Figure 7 PPARA

Organism: Homo sapiens
Source: Enrichr library Rummagene transcription factors
Set type: gene sets mined from supplementary tables of open-access papers
Resource: https://rummagene.com/

Genes (67):
- GK2 (glycerol kinase 2)
- ADIPOQ (adiponectin, C1Q and collagen domain containing)
- CD36 (CD36 molecule (CD36 blood group))
- FABP2 (fatty acid binding protein 2)
- AQP7 (aquaporin 7)
- FABP1 (fatty acid binding protein 1)
- APOA5 (apolipoprotein A5)
- PDPK2P (3-phosphoinositide dependent protein kinase 2, pseudogene)
- PLTP (phospholipid transfer protein)
- HMGCS2 (3-hydroxy-3-methylglutaryl-CoA synthase 2)
- CPT1B (carnitine palmitoyltransferase 1B)
- PPARD (peroxisome proliferator activated receptor delta)
- APOA1 (apolipoprotein A1)
- ACSL4 (acyl-CoA synthetase long chain family member 4)
- PCK1 (phosphoenolpyruvate carboxykinase 1)
- PPARA (peroxisome proliferator activated receptor alpha)
- ACADL (acyl-CoA dehydrogenase long chain)
- SLC27A2 (solute carrier family 27 member 2)
- SORBS1 (sorbin and SH3 domain containing 1)
- PCK2 (phosphoenolpyruvate carboxykinase 2, mitochondrial)
- ME1 (malic enzyme 1)
- CPT2 (carnitine palmitoyltransferase 2)
- CYP8B1 (cytochrome P450 family 8 subfamily B member 1)
- APOC3 (apolipoprotein C3)
- APOA2 (apolipoprotein A2)
- SLC27A6 (solute carrier family 27 member 6)
- ACSL5 (acyl-CoA synthetase long chain family member 5)
- RXRA (retinoid X receptor alpha)
- CPT1A (carnitine palmitoyltransferase 1A)
- UBC (ubiquitin C)
- PPARG (peroxisome proliferator activated receptor gamma)
- ILK (integrin linked kinase)
- AQP7P3 (aquaporin 7 pseudogene 3)
- UBA52 (ubiquitin A-52 residue ribosomal protein fusion product 1)
- ACADM (acyl-CoA dehydrogenase medium chain)
- OLR1 (oxidized low density lipoprotein receptor 1)
- ACOX1 (acyl-CoA oxidase 1)
- FABP5P3 (fatty acid binding protein 5 pseudogene 3)
- SCP2 (sterol carrier protein 2)
- FADS2 (fatty acid desaturase 2)
- DBI (diazepam binding inhibitor, acyl-CoA binding protein)
- AQP7B (aquaporin 7B)
- UCP1 (uncoupling protein 1)
- ACSL6 (acyl-CoA synthetase long chain family member 6)
- NR1H3 (nuclear receptor subfamily 1 group H member 3)
- CYP27A1 (cytochrome P450 family 27 subfamily A member 1)
- SLC27A1 (solute carrier family 27 member 1)
- FABP5 (fatty acid binding protein 5)
- SLC27A4 (solute carrier family 27 member 4)
- ACSL1 (acyl-CoA synthetase long chain family member 1)
- ACOX2 (acyl-CoA oxidase 2)
- SCD (stearoyl-CoA desaturase)
- FABP3 (fatty acid binding protein 3)
- ACOX3 (acyl-CoA oxidase 3, pristanoyl)
- FABP4 (fatty acid binding protein 4)
- ACSL3 (acyl-CoA synthetase long chain family member 3)
- EHHADH (enoyl-CoA hydratase and 3-hydroxyacyl CoA dehydrogenase)
- LPL (lipoprotein lipase)
- RXRG (retinoid X receptor gamma)
- CYP7A1 (cytochrome P450 family 7 subfamily A member 1)
- ANGPTL4 (angiopoietin like 4)
- RXRB (retinoid X receptor beta)
- PDPK1 (3-phosphoinositide dependent protein kinase 1)
- SLC27A5 (solute carrier family 27 member 5)
- FABP7 (fatty acid binding protein 7)
- CPT1C (carnitine palmitoyltransferase 1C)
- FABP6 (fatty acid binding protein 6)

Study: PMC5889507
